flocculus
Mus musculus, Alliance of Genome Resources curated wild-type expression

Identifier: EMAPA:35346
Parent terms: part of cerebellar hemisphere
Aspect: anatomical structure

Genes expressed here (5):
- Pcdh10 (protocadherin 10): (TS28, knock-in reporter) PMID:31891184; (TS27, knock-in reporter) PMID:31891184
- Aldoc (aldolase C, fructose-bisphosphate): (TS28, immunohistochemistry) PMID:23780826
- Acp2 (acid phosphatase 2, lysosomal): (TS28, immunohistochemistry) PMID:23780826
- Foxp2 (forkhead box P2): (TS27, immunohistochemistry) PMID:21935935
- Plcb4 (phospholipase C, beta 4): (TS28, immunohistochemistry) PMID:17436294
